Phenotype: resistance to chemicals: increased (3-methyl-3H-imidazo[4,5-f]quinolin-2-amine)
Species: Saccharomyces cerevisiae S288C
Database: Saccharomyces Genome Database phenotype annotations
Parent terms: is a resistance to chemicals: increased

Genes whose perturbation gives this phenotype (51):
- RPL26B (60S ribosomal protein uL24 RPL26B): null, systematic mutation set PMID:37738679
- NTG1 (bifunctional N-glycosylase/AP lyase NTG1): null, systematic mutation set PMID:37738679
- ARG1 (argininosuccinate synthase): null, systematic mutation set PMID:37738679
- EMP46 (Emp46p): null, systematic mutation set PMID:37738679
- SHH3 (protein SHH3): null, systematic mutation set PMID:37738679
- CTS2 (putative chitinase): null, systematic mutation set PMID:37738679
- HIR1 (Hir1p): null, systematic mutation set PMID:37738679
- MET28 (Met28p): null, systematic mutation set PMID:37738679
- ADE6 (phosphoribosylformylglycinamidine synthase): null, systematic mutation set PMID:37738679
- RPS23A (40S ribosomal protein uS12 RPS23A): null, systematic mutation set PMID:37738679
- RPL33B (60S ribosomal protein eL33 RPL33B): null, systematic mutation set PMID:37738679
- EHD3 (mitochondrial 37S ribosomal protein mS47 EHD3): null, systematic mutation set PMID:37738679
- TOP1 (DNA topoisomerase 1): null, systematic mutation set PMID:37738679
- PTR2 (Ptr2p): null, systematic mutation set PMID:37738679
- RAD9 (chromatin-binding protein RAD9): null, systematic mutation set PMID:37738679
- CDC10 (septin CDC10): null, systematic mutation set PMID:37738679
- GNP1 (glutamine permease GNP1): null, systematic mutation set PMID:37738679
- GAT1 (Gat1p): null, systematic mutation set PMID:37738679
- CWP2 (Cwp2p): null, systematic mutation set PMID:37738679
- MPH1 (3'-5' DNA helicase): null, systematic mutation set PMID:37738679
- RPL26A (60S ribosomal protein uL24 RPL26A): null, systematic mutation set PMID:37738679
- IDP1 (isocitrate dehydrogenase (NADP(+)) IDP1): null, systematic mutation set PMID:37738679
- RPS16B (40S ribosomal protein uS9 RPS16B): null, systematic mutation set PMID:37738679
- RPL4A (60S ribosomal protein uL4 RPL4A): null, systematic mutation set PMID:37738679
- REV7 (Rev7p): null, systematic mutation set PMID:37738679
- TEP1 (putative phosphatidylinositol-3,4,5-trisphosphate 3-phosphatase): null, systematic mutation set PMID:37738679
- CKA1 (casein kinase 2 catalytic subunit CKA1): null, systematic mutation set PMID:37738679
- RPS6B (40S ribosomal protein eS6 RPS6B): null, systematic mutation set PMID:37738679
- CHK1 (serine/threonine protein kinase CHK1): null, systematic mutation set PMID:37738679
- ARG80 (Arg80p): null, systematic mutation set PMID:37738679
- CIT3 (citrate (Si)-synthase CIT3): null, systematic mutation set PMID:37738679
- RAD51 (recombinase RAD51): null, systematic mutation set PMID:37738679
- HOM2 (aspartate-semialdehyde dehydrogenase): null, systematic mutation set PMID:37738679
- UBC13 (E2 ubiquitin-conjugating protein UBC13): null, systematic mutation set PMID:37738679
- ALT1 (alanine transaminase ALT1): null, systematic mutation set PMID:37738679
- LYS20 (homocitrate synthase LYS20): null, systematic mutation set PMID:37738679
- RAD7 (UV-damaged DNA-binding protein RAD7): null, systematic mutation set PMID:37738679
- SAE2 (ssDNA endodeoxyribonuclease SAE2): null, systematic mutation set PMID:37738679
- RPL23A (60S ribosomal protein uL14 RPL23A): null, systematic mutation set PMID:37738679
- CYC7 (cytochrome c isoform 2): null, systematic mutation set PMID:37738679
- MMP1 (S-methylmethionine permease MMP1): null, systematic mutation set PMID:37738679
- PTC7 (type 2C protein phosphatase PTC7): null, systematic mutation set PMID:37738679
- RPL21B (60S ribosomal protein eL21 RPL21B): null, systematic mutation set PMID:37738679
- RAD18 (E3 ubiquitin-protein ligase RAD18): null, systematic mutation set PMID:37738679
- CKB1 (casein kinase 2 regulatory subunit CKB1): null, systematic mutation set PMID:37738679
- HPC2 (Hpc2p): null, systematic mutation set PMID:37738679
- DAL80 (Dal80p): null, systematic mutation set PMID:37738679
- PSY2 (Psy2p): null, systematic mutation set PMID:37738679
- SWT21 (Swt21p): null, systematic mutation set PMID:37738679
- SET2 (histone methyltransferase SET2): null, systematic mutation set PMID:37738679
- NGL3 (3'-5' poly(A) RNA exonuclease): null, systematic mutation set PMID:37738679
